# brachial plexus neuropathy

Organism: Homo sapiens
Source: Harmonizome dataset DISEASES Text-mining Gene-Disease Association Evidence Scores
Set type: disease
Association: gene-disease associations from automated text-mining of biomedical literature
Measurement: association by text-mining

Genes (58):
SEPTIN9, SEPTIN5, PMP22, SEC14L1, DNAH17, SEPTIN14, MPZ, SEPTIN11, RTKN, SRPX2, TTC39A, SRSF2, SEPTIN7, DPYSL5, CRLF1, KCNK6, INA, SEPTIN1, PRX, GALR2, SEMA3F, AANAT, GJB1, BLOC1S6, MTMR2,
IGLL5, NOTCH1, WDR20, CAMP, AMPH, EGR2, TK1, SEMA3A, SULT2B1, NMU, GDNF, CST7, AMD1, NFIC, NFIX, SPHK1, NRP1, FOXL2, ALLC, RRM1, WDFY2, VCL, GAL, DPT, CYGB,
NF1, EWSR1, MGP, CBS, CALCA, BDNF, TAC1, TIMP2
